BRD4 (bromodomain containing 4) (part 4 of 18)
Homo sapiens, GTRD 20.06

Method: at least one ChIP-seq meta-cluster of the factor in the promoter, -1000 to +100 bp from the transcription start site

Bound genes, continued:
RCE1, MSI2, RN7SKP287, RN7SL735P, SRBD1, ENSG00000263045, SLED1, AC004917.1, CDK4P1, ODAD3, ENSG00000243085, AL929472.3, AC133552.5, NAPSB, MIR4262, TJP1, DCDC1, AL137230.1, SBNO1, AC008883.2, AC015936.2, RN7SL229P, ENSG00000213174, POLR2F, KRTAP5-7,
SMIM19, AGPAT4-IT1, AP001025.1, MIR3609, ENSG00000279631, CTRB2, ENSG00000231414, ENSG00000260498, AC243585.2, PTPRG, NDRG4, SLC7A6, AC027575.2, ASXL2, GABPB2, NCAN, WWOX, ENSG00000269711, MGC27382, NDUFB4P2, ABCC11, AP000255.1, ENSG00000231147, MIR1283-2, ENSG00000226005,
LINC03042, FKBP7, ENSG00000226859, ENSG00000279635, ENSG00000231653, ACSM5, ZNF23, ENSG00000254198, ENSG00000281008, LRIG2, B3GALT6, SLC35B3, PGM5, AL160411.1, ENSG00000259144, LOC127814295, AC007563.2, TK2, MPDZ, POLI, LOC124904048, ENSG00000218586, SNORD114-17, HS1BP3-IT1, ENSG00000231004,
RPL21P11, MYL10, TRBV17, ENSG00000236107, SAFB2, AC006064.5, ACSM2A, RPL34P8, ARHGEF17, NDUFA7, ENSG00000261496, CATSPER3, HNRNPF, RPS2P54, ENSG00000270713, RND3, RN7SL388P, CACNG2, AL161891.1, PNPLA5, CSE1L, ENSG00000231931, DOK7, TMC6, HSPBAP1P1,
TCAP, CCNE1, HEIH, ENSG00000215452, AL589765.4, CRYBB3, AC021483.2, RN7SL625P, ENSG00000213400, UBD, NPRL3, PKD1-AS1, TGFBI, AC025576.1, SLC30A8, AL589739.1, ENSG00000254447, OR9G1, IKBKE-AS1, ENSG00000249985, ENSG00000234871, CHRNA1, ENSG00000176659, OGFOD3, ENSG00000262400,
TRIM52, ENSG00000261831, IGKJ3, AC013248.1, ENSG00000235035, LINC00028, ENSG00000275875, ZNF684, AC104825.1, NCR3, ALKBH6, ASPM, ENSG00000227379, SMYD1, ENSG00000201428, OR2AG2, RN7SKP164, TENT4A, FBXL5, RNU6-135P, ENSG00000259703, AC011337.1, C6, ENSG00000254240, LINC01820,
APLP2, PAM16, RN7SL546P, AL034397.2, ENSG00000233684, RNY1P12, ENSG00000237620, SNX27, RNU6-1322P, EEF1A1P4, LOC105378073, PTGER3, CCDC197, TMEFF1, KATNIP, AC025946.1, ENSG00000261548, ENSG00000225957, ENSG00000279957, ENSG00000224031, AC138057.1, CACNA1B, SNORD58A, AC116021.1, CHRM1-AS1,
LRTM1, C20orf173, ZAR1, ZNF282, RNU6-1201P, ENSG00000232068, TLE2, LOC105374901, ANKLE2, ENSG00000227671, H2AC4, AL355376.1, ENSG00000267905, WBP4, TMOD3, ENSG00000252425, ENSG00000282943, SOD2P1, RNF111, AC009531.1, GPR143YP, CISH, MIR6796, ENSG00000258038, PPFIA3,
TAF1C, FRMD8, PPP1R3G, AC021736.1, ZNF813, MIR7851, LHX3, SHPRH, ENSG00000213060, AC010997.3, ENSG00000166748, MIR2116, PSME2P4, AL645608.5, SH2D2A, PPIAP51, ENSG00000217862, CAMK1, TUBA3C, ABAT, SLC6A12, AL360219.1, LYAR, ENSG00000249746, RPL22P20,
LINC01988, ENSG00000274919, LRRC8C-DT, MIR346, SCN2B, TTLL9, LINC01500, ENSG00000255947, ENSG00000235495, PAEPP1, FAM90A24, TRAK1, LINC01435, SOBP, RPS3P2, CD276, AC112219.2, ENSG00000166272, NIFK, LOC124900379, UBA3, AC011603.3, LINC02731, LOC101927847, ENSG00000265799,
ENSG00000257624, USP21, AP001180.4, ENSG00000277914, FERD3L, AC027796.5, AP3S1, LINC01955, AC026369.2, SHOX2, ENSG00000251569, GSTM3, ERVFRD-1, LOC124904154, CRTAC1, DDX20P1, AL353150.1, RPH3AL-AS1, HRC, TRAF1, ENSG00000231162, MIR3929, ENSG00000224040, PHACTR3-AS1, CPT1A,
ZNF714, RN7SL679P, AC015819.2, MAFG, AC078929.1, RN7SL74P, FAM135A, ENSG00000269588, RHAG, ENSG00000254780, BDP1, MYOCD, CYMP, BBS12, AC103853.1, ATP5F1B, IKBKG, ENSG00000250622, ZFAND5, ENSG00000248925, LHFPL6, NFKBIA, LOC105370792, GABRG3, AL445223.1,
KDM4A, ACOD1, RNU6-809P, MIR219A1, RNU6-183P, ENSG00000231643, ENSG00000267415, ENSG00000279632, CCDC182, AF212831.1, PCDHGB5, ISCU, ASB14, ENSG00000234570, RNA5SP481, RPL19P9, ENSG00000231340, ZFYVE27, PLEKHG1, ENSG00000270708, AL050331.2, MIR5088, DRC12, AC009630.3, LOC107984588,
LINC02863, CD86, MIR4279, AL049651.2, GLTC1, C9orf78P2, GABBR2, RNA5SP372, AL157413.1, RN7SKP80, RNU1-136P, SH2D7, ZFYVE21, RALGAPA2, SH3YL1, DGCR5-1, ENSG00000257228, LINC01366, ENSG00000234592, ENSG00000125695, ENSG00000252839, ENSG00000279220, CCT6A, SNORD64, AIRIM,
GADL1, ZNF195, LINC02644, IGLV3-7, ENSG00000237363, ENSG00000241499, IGFBP5, ENSG00000237801, HHIP-AS1, ENSG00000234844, RELCH, PTCHD1, ENSG00000237054, ENSG00000235663, WNT9A, MTX3, LINC00838, BPNT2, AC090826.2, RPL36AP26, ENSG00000280160, ENSG00000225981, TALDO1, AC092162.2, AC068473.2,
ENSG00000270475, ENSG00000271609, ACSL4, CYSTM1, GALNT11, AC020913.1, AL445248.1, AC125603.3, HSP90AB1, ENSG00000218347, CCN4, ENSG00000237892, ENSG00000267432, CNTN5, AL732437.1, LOC100533653, YWHAEP7, CLEC11A, ENSG00000197099, FGFR3, ALG11, IGDCC4, RNF213-AS1, ENSG00000250646, ENSG00000274845,
RN7SL313P, LUZP4, SLC22A23, SNORD12C, ENSG00000229385, MIR3159, AP003469.3, APEX2, OR4A18P, NTF3, RNU6-22P, SORBS1, AL158211.4, CCZ1P1, AC011731.1, DNAJA4, CGB7, EFL1, AC012358.3, ENSG00000277994, TMEM92, LOC105370764, ENSG00000105889, ARL6IP5, GRK5-AS1,
AC134682.1, IFT20, ENSG00000203825, PRICKLE1, LOC101927896, ZNF805, PDX1, ATP6V1G1P5, AC004594.1, MIR6891, RNA5SP98, ENSG00000258571, RAF1, AC011466.1, RASGRP4, METTL21AP1, BCL2L15, ACTR3, LOC105374642, RNU6-503P, ENSG00000236888, WNT10A, MIR512-2, RPL21P117, ENSG00000259515,
RPS3AP55, ENSG00000224535, AC008060.4, WLS, KLF13, LOC105371789, SEC1P, SLC4A1AP, BCRP2, AC131934.1, RPL26L1-AS1, ZNF674-AS1, ZFAT-AS1, CAMP, ENSG00000280047, RBFOX1, PAPOLB, PJA1, TRPC6P7, ENSG00000275834, ZNF616, ESRG, SMARCC2, TTC19, AC090398.1,
MIR151B, ENSG00000257808, BAG3, YIPF4, AC074237.1, LMNTD2-AS1, AC138230.1, ENSG00000227180, OBI1, FOXB2, ATP6V1G1P2, EPOP, ENSG00000279713, CFP, ENSG00000233275, FOLR3P1, RAB11FIP4, ENSG00000228979, SLC4A1APP2, BX072579.2, ENSG00000241489, RN7SL756P, AC079915.1, LMNB1-DT, PHF10,
ENSG00000223396, ENSG00000249593, DENND3-AS1, ERCC5, AC139887.1, HSPA8P15, ENSG00000237525, NORAD, WNT11, ZBTB33, FAM174A, MIR3074, MARCHF3, ENSG00000181511, Z98884.2, AC008966.2, AL592166.1, PLEKHS1, AP000786.1, AMANZI, AC022167.2, ENSG00000233225, AP005357.1, KBTBD11, QTRT1,
ENSG00000242353, ENSG00000253086, KIAA1191P1, EEF2KMT, LOC124903956, ID1, LOC283683, ENSG00000244065, SERPINB11, AURKC, ENSG00000216378, SULT1A2, POTEH, LINC02790, AL050403.2, LINC01849, ATCAY, ENSG00000278236, CTTNBP2, ENSG00000270989, ZDHHC6, LINC02783, ENSG00000224394, AC103739.2, SSTR5-AS1,
C12orf71, ENSG00000271600, ENSG00000271727, MISO1, IGHV3-71, TINF2, MIR6776, ENSG00000233915, ENSG00000232791, ENSG00000230866, TTC8, ENSG00000226243, TCEAL5, RNA5SP351, U62317.1, ENSG00000249096, FASTKD1, AC110058.1, AP000317.1, AL662844.4, SEMA4C, VPS8, TRBV22-1, LRRC73, DIP2C-AS2,
IGLC6, DNAJC12, PPP1R14C, RNU6-1232P, GUCY2C, ENSG00000226801, ENSG00000282742, ENSG00000218965, ENSG00000256704, ENSG00000248290, RTL6, RPEP2, AC104564.5, RNU6-874P, TMEM237, FATE1, ENSG00000176183, IK, KCTD8, NEUROG1, LCN1, HLA-B, ENSG00000224820, ENSG00000234716, MTMR9LP,
TEDC2-AS1, CTAGE7P, ENSG00000233609, CLCN3, AC012510.1, ENSG00000281472, SLC24A2, ENSG00000267725, ENSG00000274173, RNU6-216P, LNCPRESS1, ANKRD20A3P, ENSG00000241318, LOC100420008, CHD1L, C20orf144, SOX9, AC139795.2, FARP1, LINC02133, ALKBH3, CNNM4, UPF3B, AC112236.2, ENSG00000227177,
ING2-DT, MED31, RN7SL553P, TBC1D3P5, MIR148A, ENSG00000258998, LINC02614, AC009831.1, ENSG00000254255, RORA, ENSG00000248817, CHRM1, CD37, DHX29, ENSG00000227004, FAM91A1, ENSG00000234489, PYGB, ENSG00000271307, ENSG00000279931, SF3B5, DIP2A-IT1, KLHL20, ENSG00000220949, AC040169.3,
PID1, VINAC1P, ENSG00000256287, ENSG00000225813, ENSG00000242163, RNU105B, NOMO2, ENSG00000223403, ENSG00000216412, AC007655.1, PARM1, SECISBP2, ENSG00000176510, GABRB2, ENSG00000281760, FKBP1A, MTTP, TRIM71, AC132217.1, Z98749.1, ENSG00000225689, AC008734.2, GSG1, TLR5, MRPS26,
CDK3, DEMA1, ENSG00000262660, AARSD1, MIR615, ENSG00000243044, BCAP31, RNU6-1328P, ENSG00000260678, ENSG00000253383, OGFRL1, INTS11, ENSG00000213877, GREP1, METTL25, AL627230.2, AL356289.1, ZBTB17, PGM1, ENSG00000281042, ENSG00000272269, STARD9, EFEMP1, RNU4-74P, BTN2A3P,
ENSG00000270413, ADAMTS20, ENSG00000273497, B4GALNT2, TRAV16, TPM2, C1QTNF7, IQCH, CNNM2, AC093484.4, RNA5SP127, ARHGEF19, TRIM7, AC106799.1, TRO, ARHGAP20, ENSG00000239736, AL450990.1, ITGAV, HLA-DRB5, NR2C2, PLCH1, AC108516.1, FAR1, LOC101928401,
ENSG00000213177, CCDC121, NAT2, SRCAP, LCP2, LINC02851, RNU6-554P, SNORA72, ENSG00000174680, SRRM2-AS1, ENSG00000227625, AC011466.3, OR2AF1P, MIR8087, ENSG00000255085, TMEM141, ENSG00000213184, ENSG00000248105, EBNA1BP2, CFAP47, LOXL1, TPTE2P7, CBX3P2, SNORD57, ENSG00000255838,
GBP2, MXRA8, ENSG00000253262, ENSG00000234304, ENSG00000241907, RNVU1-17, ENSG00000260992, AC009053.2, LINC03100, AC087521.1, DNAJC8, U3, TNNT3, SRSF9, C1orf54, SLC10A6, DMAC2, IST1, RSPH9, ENSG00000272057, ENSG00000265453, ENSG00000238286, RNF220, RTN4R, L3MBTL2,
ENSG00000244155, AADAT, BEND3P2, SNORD32B, C1orf167, AC008539.1, HIGD1A, RN7SL192P, AC100827.4, KRTAP5-AS1, ANXA9, AC087273.1, LINC02547, NEMP2, MIR5588, ENSG00000232786, ZNF774, TMEM145, ENSG00000233639, AC073486.1, LOC124903629, ENSG00000162840, RDM1, RAB8B, WDR88,
RNU6-565P, FBXL16, MIR1249, RPS18P5, RNU6-604P, ENSG00000252290, LIPH, SULT4A1, RN7SL552P, ENSG00000269458, CHMP2A, ENSG00000214815, SIGLEC15, RNU6-821P, ENSG00000255276, ARHGEF3, ENSG00000235943, LGI3, PRKACB, ENSG00000124097, LGR4-AS1, AL512413.1, ENSG00000223402, AC026470.2, MT2A,
ENSG00000234872, PPP1R17, USP41P, SDAD1-AS1, TMEM150C, POLD2, BNIP3P10, S100A12, AL358473.1, ENSG00000268849, ENSG00000280205, ENSG00000278822, TIMM9, TRBJ1-5, LINC01654, AC099521.1, AC006946.3, ENSG00000249352, MANBAL, AF096876.1, RN7SL181P, ZRANB2, SNAPC5, LINC00397, DNAAF5,
LINC00543, KRTAP10-7, ENSG00000256633, LOC124900247, LOXL1-AS1, ENSG00000270665, ENSG00000188280, JRK, AC018653.3, HJURP, BRF1, MTOR-AS1, ENSG00000279809, SPOCK3, ENSG00000229345, AC087286.1, AC008738.1, OR2L1P, DIS3L-AS1, RNU5F-1, MIR3927, SLC26A2, AL442128.2, ENSG00000215158, RAPGEF3,
ENSG00000232742, AC017104.3, ENSG00000251301, OR10V1, TLR1, ENSG00000279382, ENSG00000254079, ENSG00000233778, RPL21P67, RN7SL712P, SIRPB3P, ENSG00000226986, TDRKH-AS1, SLC25A47, WBP11, H3-5, KRT8P41, SCARNA22, RN7SL473P, NPTXR, RNU6-1083P, OPTC, AC009686.2, AC105924.1, P3H1,
KCNIP1-AS1, FRMPD2, ARHGAP40, FRK, ENSG00000236861, ENSG00000258469, TAF11L12, LOC124900890, ENSG00000253528, AL356309.1, ENSG00000225727, ENSG00000274691, EDIL3, NPM2, ENSG00000283266, ENSG00000269419, AC015813.4, RNU7-161P, ENSG00000272298, ADAT1, DENND2B, RN7SL125P, SF3B6, LACTB, GLIS3-AS1,
RNA5SP212, UBE2Q2, C1QA, SEZ6L2, EEF2, SOX2, GABRB1, ODF2, AC217774.2, ENSG00000234457, AC092354.1, MIR4503, ENSG00000226744, LOC105375750, LOC101928009, ENSG00000272734, IL6R-AS1, PIMREG, AL133419.1, ENSG00000277757, FBF1, ENSG00000275592, RNU6-796P, SLC24A5, ENSG00000137843,
ENSG00000270069, CD177, ABHD1, SLN, ENSG00000269172, ENSG00000215146, SMIM10L2A, DCTN1, ENSG00000274503, GPC6-AS1, BIRC5, ENSG00000218428, LOC105374328, ENSG00000280266, ENSG00000215353, TMEM255A, IQANK1, FREM3, CAMK2B, GBX2, BCL6B, ENSG00000270244, BCL2L14, AC084824.3, FANCA,
OR51B5, AP002761.2, ENSG00000120341, SSUH2, AL136985.1, WNT3, QTMAN-AS1, AP001330.4, RNF121, LIMS1, SYT5, ENSG00000271267, MZT2A, SPATA9, AC018648.1, STK26, HTR1E, SCAF4, RPL14P2, ENSG00000282097, SIKE1, ENSG00000274321, AL355472.2, RHOBTB2-AS1, AC084809.1,
TTC36, ST8SIA2, PDCD4, LINC02141, RPL7AP16, SLC1A2-AS1, FN3K, RB1-DT, STAC3, MIR1238, ENSG00000231034, FNTA, ENTPD3-AS1, HCG27, BNIP3P39, RNU6ATAC27P, ENSG00000236930, LOC124900201, ASZ1, ARHGEF9, DKK4, ENSG00000266003, FMOD, CKAP2LP1, PSME3,
TUT4, TSNAXIP1, PPBPP1, AC018761.3, PKIA, TSSK2, FAM131B, MIR4282, IL17RC, WNT2B, LOC100421646, ENSG00000250385, AL008635.1, IFITM3, ENSG00000184068, MRGPRG, GALNT10, RNU7-167P, ENSG00000224629, KCTD14, ENSG00000260990, AC127024.6, ENSG00000248591, GRK5, ENSG00000228670,
SNORD61, MAN2B2, AC012485.2, CTHRC1P1, ABTB3, CRTC2, LINC01766, LOC100286962, AC092112.1, ENSG00000262880, ENSG00000270726, PUM2, LINC02587, ENSG00000226472, INAFM2, BAALC, TMEM62, H1-7, ENSG00000278991, ESD, TMA7B, AC092336.1, MOK, LOC100128610, MTND4LP1,
SETD3, ENSG00000253919, HSPA1A, ENSG00000235253, UBR5, ENSG00000280284, MIR3918, TRBV12-2, LOC100130881, LINC01922, ENSG00000225226, TMEM156, TNRC6C-AS1, C18orf32, CYP19A1, ENSG00000229886, ENSG00000279858, NENFP1, ENSG00000226825, ENSG00000270705, ENSG00000260341, ETFA, LOC124900375, ENSG00000283196, NEIL2,
RPL7AP42, UGGT2, LINC02532, ACSS3, SLC66A2P2, SPPL2C, ENSG00000279429, ENSG00000232879, PPIAP41, CUEDC1, H3C12, RNPEPL1, KRTAP12-1, ENSG00000226819, SEC23IP, ENSG00000231549, ENSG00000226755, ENSG00000279638, ENSG00000253772, ENSG00000276706, ZNF649, EEF1GP8, CSAD, ENSG00000253067, AC084024.1,
LINC00853, LINC01946, ENSG00000279343, PLA2R1, CDC20, CFAP53P1, ENSG00000251101, RPL4P4, ADAM23, ADGRB2, MAP1LC3B2, AC135895.1, RNU1-80P, PTGS2, MIR6830, HAAO, ENSG00000248895, RPS19BP1, ENSG00000279462, TRBV24-1, AC011824.1, MAMDC4, ENSG00000228380, FANCM, ENSG00000244301,
U8, N4BP2L2, WASHC2A, TMUB1, RPL7AP25, ENSG00000223589, SAP18P1, ENSG00000254498, MIR598, ENSG00000273612, LINC02620, ENSG00000272356, RPL21P94, GTPBP2, TRIM33, AC025183.3, ENSG00000255725, NTM-AS2, RNU6-68P, AL133230.1, LINC02693, UBL3, F2RL1, ENSG00000237139, BCLAF1,
ENSG00000270781, MRPL51, WDR6, USP10, SNORD16, ENSG00000251066, SNORD19B, TICAM1, KCTD11, APOC3, LOC101927708, ENSG00000225741, RPL23AP43, ZNF514, CAND1, Z98884.1, RPL24P8, PNLIP, APOA5, ENSG00000279836, MIR6124, ENSG00000260213, TIGD6, RGS6, AC103808.1,
MIR219A2HG, LOC101928596, ADIPOR1, RNA5SP82, TMEM160, SOCS3-DT, DNAAF3, PKM, LINC02172, WFDC8, LIF, HECW2-AS1, ENSG00000258529, ENSG00000250890, ENSG00000250409, BCOR, ENSG00000231222, AC003009.1, ENSG00000266501, LOC102724929, PTENP1-AS, ENSG00000280014, SLC9D1, PRO1804, GAD2,
SYTL4, RNA5SP178, SNORD38A, LOC100420325, AC092143.2, HM13-IT1, PF4V1, ENSG00000220831, RN7SL472P, RPL39, PRPF40B, MIR7-2, AC073311.1, FNDC7, AP000873.4, ENSG00000258915, ADM5, H2AC25, NRF1, BMPR1AP1, GSR, GEMIN7, ENSG00000230750, AL355102.3, ENSG00000233705,
PCED1B-AS1, RPL37P14, TPST2, VN1R83P, IL6ST, CLEC3A, TBX3-AS1, TSPAN14, CNTD1, FBXO44, ENSG00000230521, COL8A1, TTLL4, SLC25A22, KMT5A, KCNS1, AC093248.1, ENSG00000283338, ENSG00000233403, ENSG00000271611, JMJD7, ENSG00000282732, ENSG00000228135, H4C2, ENSG00000279608,
ENSG00000213730, LINC01443, HCFC2, RNA5SP532, MAMDC2, AC003982.1, MIR4474, PROCR, AL162391.1, ZNF473, ZNF66, PPIAP38, CDK6-AS1, CERT1, ENSG00000228816, ENSG00000230184, CDK13, ENSG00000280252, ENSG00000275234, RNU6-295P, SHKBP1, AP001453.2, ENSG00000279803, LOC124900886, AC127024.3,
ENSG00000268116, AC091045.1, RPL15P20, ENSG00000213332, KRT18P55, AC013403.2, RNU6ATAC32P, TEKT4, AL357033.3, ENSG00000279613, NPIPB2, C13orf42, RN7SL509P, AHNAK, FLT4, AC024651.2, SNAI2, ENSG00000214533, IGHV1-68, RBMS3, AC073094.1, ZNF33CP, LINC00933, LYRM4-AS1, RPSAP57,
RABL6, SPRED3, ENSG00000277357, ENSG00000268889, ADCY6-DT, SLC7A11, BMF, CLIP1, FCGR3A, MIR1285-2, ENSG00000241112, RNA5SP406, SYNGR4, CDCA3, DYNC1LI2-DT, ENSG00000225511, KCP, SDAD1P4, FAHD2A, AAK1, ENSG00000272917, NINJ1, C1QTNF1, AL451048.1, GPR83,
AP005136.3, ENSG00000278874, MEIG1, RNU6-1008P, UGT2B11, ENSG00000248969, AC100778.1, CGREF1, ENSG00000242736, PIGQ, ENSG00000226396, ENSG00000275547, PTPN6, TRDJ2, UNC79, AC001226.1, AC233992.1, AL035461.2, ENSG00000265342, SUFU, ENSG00000230618, CNGA3, LONRF1, AC130895.1, SBK3,
TOR4A, CD84, AJ003147.2, LINC01551, UPP2, ENSG00000232187, TUBB4A, RNU6-910P, ENSG00000258073, RNU6ATAC2P, ENSG00000279806, ENSG00000279311, PDGFRL, AL691420.1, ENSG00000213110, LRRTM4-AS1, ENSG00000277971, ENSG00000249013, AC084864.1, ANKHD1, AC005726.3, MRPL57P7, NDUFB7, C10orf88B, ENSG00000280121,
ENSG00000228492, RPL5, ENSG00000279147, PDCD2L, TFIP11, ENSG00000229052, PPTC7, ENSG00000235674, CPA1, ITIH6, ENSG00000256385, FLNB, LGALS3, TDH-AS1, ENSG00000268107, ENSG00000279778, LRRC69, RPL36P19, FAM120AOS, LOC100419513, CCDC3, CDC42BPB, PAIP2B, ENSG00000258666, RNU6-1151P,
MRPS31P1, RNU6-205P, KRT223P, ENSG00000279464, RNU6-270P, ENSG00000167774, AP000432.1, FAM114A1, CCT8L2, MOB1A, LOC100420127, NPLOC4, RRS1-DT, ZC3H4, CFAP44, ALS2, LINC00379, MIR885, RAB32, AC124066.1, RNA5SP449, EDARADD, AC092068.2, AC012506.1, ENSG00000259545,
YTHDF3, ENSG00000237268, AC116035.1, AQP10, ROM1, RN7SKP266, ENSG00000252824, SRPRA, AC009118.3, ABHD17C, MIR5189, GLI1, WBP2NL, SYT16, TRAV10, ENSG00000261714, LINC01998, MIR491, AP001062.2, ENSG00000229201, LINC02138, ENSG00000250039, ENSG00000248807, TEX47, CNDP2,
TRAJ16, MYL6B, MIR551B, RNA5SP18, SOX7-AS1, GRXCR2, BCAS2, ENSG00000280171, METAP2, AL683807.2, ENSG00000253543, ENSG00000258691, NAALADL1, RHBDL3, ENSG00000226435, GATM, RPL10P3, PCDHGA10, RPL34, ENSG00000254509, NFKBIB, INHBC, HSPB7, AC002470.1, PATE3,
NR2C2AP, SNX10, TXLNB, COX16, ENSG00000247199, ENSG00000215571, CSGALNACT2-DT, R3HDM4, CHRDL2, LINC02823, CDH4, AC116348.1, AC095057.2, SELE, ENSG00000263212, NDUFB4P1, ENSG00000214265, ABCD4, CR392039.4, ARHGEF2-AS2, LINC01398, AL136309.4, HYMAI, AL136038.2, AC087741.2,
B3GAT1-DT, ENSG00000273677, BST2, AC138761.2, C1QTNF6, SLC6A1, AC068205.1, ENSG00000256987, MTCO1P3, ENSG00000240429, RBFOX3, SASS6, LOC105374308, ENSG00000243402, ZFYVE26, ENSG00000280356, AC024337.2, AC022201.2, ENSG00000227857, ENSG00000280050, ENSG00000282885, FAM89B, COL6A1, ENSG00000250771, MIR585,
LCEP2, UBASH3B, TOX4, ENSG00000283233, ENSG00000280401, RPA1, ENSG00000269800, APOBEC3F, CLRN3, RNU6-1066P, MIR4280, AC074029.3, MCAT, MCM2, AL109811.1, LINC02803, SEC24D, MEPCE, H3Y2, TIPARP, AC019130.1, KIF13B, CIMAP1B, LINC03078, FSHB,
LINC01920, CLEC14A, ACTA2-AS1, LCE6A, RN7SL260P, ENSG00000228976, AC091153.4, ENSG00000283057, MEF2C, AL078587.1, ZNF716, HCN1, AEBP2, ENSG00000235141, ARHGEF15, RAB28, RNU6-1326P, ZNF518A, ZNF658, AC090983.1, ENSG00000274328, ENSG00000259195, LINC00485, LINC01516, FARS2-AS1,
AL358472.4, AC113145.1, LINC01013, MT-TN, MIR193A, FGF7, OR4D2, ENSG00000249068, CALHM6, AL035071.2, MT1P3, LAMB1, ENSG00000253852, ENSG00000279248, FH, ENSG00000225839, NUDT19P5, SLC29A3, AC099487.1, NEMP2-DT, AC005332.3, ENSG00000259155, DAAM2-AS1, LINC01003, CNIH2,
PGS1, AC004231.3, LINC02476, KIF19, ENSG00000279361, CDK5RAP3P1, HPRT1, RNU6-1313P, LOC101928014, LEFTY1, ENSG00000251203, SH3TC1, MIR589, DNAJC21, ENSG00000224543, H2AZP5, ENSG00000251360, ALAS2, ENSG00000277755, RNU1-7P, ENSG00000213212, REXO1, LOC100287148, AC009955.4, SHC2,
F10-AS1, LINC00615, RNU6-117P, ENSG00000231920, LYPD1, LOC101927572, AC104012.1, JPT1, ZNF689, ENSG00000225992, ENSG00000245904, ADORA2A-AS1, ENSG00000279970, RAD21L1, ENSG00000241095, ENSG00000253541, AC073569.3, ENSG00000248340, SPART-AS1, ENSG00000230500, ENSG00000213352, RRM2P2, SIRPG, TCF7L2, ENSG00000254678,
BNIP3P19, ENSG00000247134, CCR2, COX4I2, ENSG00000276569, PRTN3, MARK2P7, CCL3L3, RAD1, TP73, DDX59, KCNAB3, LINC01973, TRBV7-3, AL691482.3, AKAP8L, ENSG00000224510, AL132796.1, ENSG00000225661, HELT, KCNJ11, CCDC196, PAQR5, EARS2, ZNF670,
CUZD1, ENSG00000256083, MTND4P3, LRCH3, DTWD2, MIR6165, UFSP1, USF2, POFUT1, RNU6-1272P, ENSG00000225125, GRID2, AP002812.3, CYBB, ENSG00000255309, TBX4, RBM41, ENSG00000223559, ENSG00000273654, ENSG00000236877, ENSG00000233516, ZNF852, ENSG00000225142, SLC38A2, ACAD10,
VTI1B, ENSG00000234569, CNTNAP3C, SNORA36B, NOL9, MIR3163, IP6K3, PLA2G4F, NFKBID, ENSG00000225850, MXD3, ENSG00000255639, AC074031.1, ENSG00000230796, ENSG00000250103, AC105460.1, AC010223.1, SCARNA3, ENSG00000283162, ENSG00000237329, MIR1268B, NTN1, ZNF26, AL136982.7, SNRNP200,
MC4R, AC091860.2, KCNK1, ENSG00000232725, MIEN1, MIR200CHG, AL136984.1, ENSG00000217241, TAP2, ENSG00000237099, AC006967.3, RLN1, AC000372.1, RN7SKP43, AL136360.2, ZNF594, USP2-AS1, OR9Q1, CD5, RNU6-269P, RN7SL646P, RUSF1-DT, ENSG00000276074, XRCC5, ISG15,
RNA5SP201, LRRC17, ENSG00000251526, TBC1D31, POLR2M, MIR6894, MT-TA, AC126768.1, XPO7, RNA5SP445, NIFKP7, RNU2-12P, RRN3, ENSG00000233829, TNP1, CEP15, ZDHHC2, ENSG00000270488, CDHR2, ENSG00000270500, SWI5, LINC02554, YJU2B, KCNJ12, LINC02742,
MIEF2, ENSG00000275839, HSPA8P17, AC130324.3, ENSG00000242797, ENSG00000214077, HCG4P8, MIR135B, MFNG, BLCAP, MIR16-2, RPS16P1, AC106872.9, NUFIP1, LOC285804, LOC105371773, LPAR5, GFUS, BTBD3-AS1, GPR137, ENSG00000280321, AC015912.3, ENSG00000261882, G2E3P1, RN7SL774P,
LINC02259, ENSG00000249590, GAB3, TMEM128, NHS, ENSG00000225329, NEMF, OR1AB1P, ENSG00000271349, HOXC11, AC025918.1, WNK3, AC092675.1, SNHG1, AL135818.1, GSX1, USP28, LOC101928628, RN7SL592P, AC092068.1, ENSG00000183929, MIR3621, ENSG00000255581, ENSG00000224471, RNU6-1084P,
AC112219.1, AC090587.2, AC005618.2, ENSG00000274844, RPL36AL, LINC00628, ENSG00000266117, ENSG00000224097, ENSG00000277830, ENSG00000225603, RPS16P6, PET117, AC007656.2, RPL23AP65, AC105429.1, NFILZ, IGHV3-29, SPHKAP, RBMX, DENND6A-DT, MCOLN3, ENSG00000274024, SLC23A3, ENSG00000254590, HDHD2,
MADCAM1, THUMPD1, SCEL, POLE, CCT2, CSNK1G1, ENSG00000231529, AL603756.1, ICOS, IFNA20P, SRF, RPL34P18, RPL35P5, AL031709.1, TRBJ2-6, GASK1B-AS1, TRBV19, LSAMP, CCDC138, HOXB2, ENSG00000204183, NRN1L, FBXL9P, ENSG00000230428, LOC105371200,
AC017083.1, PAIP2, AC004656.1, FBXL20, MRPL28, FNDC1-IT1, MIR4266, CEBPD, CEP68, DDERMMAL, ALDH3B1, OR4K15, IGLV2-8, MIR1276, INSM1, ARID2, ENSG00000278880, CTDP1, RN7SL680P, NUBPL, SNORA71E, AF279873.3, ENSG00000237092, OVAAL, CENPS,
CASZ1, MTND6P32, OXT, PARP11-AS1, AC010336.3, AL445237.1, ENSG00000228620, LTB4R2, SNORA17A, PRAMEF1, LINC01431, ENSG00000270982, AC008537.4, HK3, PDZRN3, MCM3, RN7SL447P, SLC7A4, NDE1, TRAJ43, LOC105371143, ENSG00000213839, RNA5SP490, ENSG00000280340, RPL21P48,
AL807752.5, ENSG00000259827, ENSG00000260328, ENSG00000230201, ALG1L3P, EEF1A1P35, NEDD4, ENSG00000283187, ENSG00000249599, ENSG00000228330, ENSG00000204933, RNU6-1219P, CYB5R3, RDUR, CALCRL, MIR4744, MARCO, ENSG00000236261, ENSG00000279913, FEM1A, ENSG00000259687, LOC124904863, AC115989.1, SH2D1A, DYNLT2,
AC009292.2, D21S2088E, EHD3, TAGAP, CDCA8, PRICKLE2-DT, AC092535.4, LRRC55, AC021237.1, TCF4-AS1, RPS2P51, TMEM150B, HBE1, ERFE, PHLDA3, OCIAD2, AC008799.2, CSH2, ADAMTS13, ANKRD17, RPS18P10, ARK2C, TM2D3, REEP2, DDX31,
MAIP1, LAMP3, ENSG00000268193, ENSG00000226074, CHRNA3, COCH-AS1, FOLR3, AC025437.5, PROSER2, AC008147.1, LOC646548, CYP2R1, MIATNB, LOC100420983, SCAND1, CIB2, ENSG00000279294, AC026782.2, HASPIN, THAP5, ENSG00000218868, AL008626.1, ADAM28, ATP2B2-IT1, PGAP2,
PUM1, ENSG00000258016, RNU6-716P, RN7SKP46, CATSPER2, AC022382.1, AL355483.2, CDNF, ENSG00000214460, PPIE, AC004944.1, CASP1, SLC2A13, PITX2, ENSG00000230682, LINC02498, AC018521.7, ENSG00000201581, RPL21P3, RNU6-696P, ENSG00000236187, OR2AT1P, LGR6, SESN2, PON2,
CYP4F29P, LOC100420802, VIRMA-DT, BMAL1, ENSG00000223968, TUBAP6, SERINC4, ENSG00000233962, MRPS35, ZNF761, AC037487.1, RPS6KA6, MIDEAS-AS1, KLHL11, MIR1289-1, ENSG00000253329, RPF2P2, ENSG00000263326, FANCF, AC094104.1, SVIL-AS1, LINC02443, RPL7P17, UBXN11, ENSG00000226664,
SLC40A1, ENSG00000221042, OC90, ZNF613, ENSG00000224291, MIR4701, THRB, LOC100130177, RNA5SP419, DNASE1L3, EPG5, ADCY3, EIF6, AC068286.1, RBM5, AL358115.1, LINC03143, IL17RE, DMTF1, DUX4L17, OR1F2P, ENPP7P14, MIR4490, TMEM147-AS1, CHORDC1,
SLC4A7, NPR1, DLK2, AC124784.1, AC074050.4, ENSG00000267712, NDUFAF7, ENSG00000257169, MTCO2P8, B4GAT1-DT, GUSBP2, MIR129-2, KCNH5, DUSP11, ENSG00000248461, SNORD25, AC104472.1, OR7E128P, TULP4, HNRNPA1P29, YRDCP3, LINC02868, MROH7-TTC4, RPL27AP6, KRT18P66,
FBL, BNIP3P14, ENSG00000264907, FHL2, RN7SL319P, RNU4-71P, SERF2, MPHOSPH10, PRAF2, SNORD45B, ADAM18, ELOB, RN7SL30P, ENSG00000258854, PPRC1, DARS2, LOC105369165, LRRC8D, LINC02683, BUD13-DT, RAC1P8, ALS2CL, RFC2, AF131216.4, CSF2RA,
AC010333.3, ENSG00000248911, AC027688.2, AC130650.1, HSF2, LOC102724849, RN7SKP144, ENSG00000251483, MIR3147, ANPEP, LOC100652967, TTC36-AS1, LOC107985789, ENSG00000253615, TERC, RPS17P17, AC022893.3, ENSG00000259556, AC121338.1, LOC100420845, ENSG00000255730, AC006581.2, ENSG00000229273, RNU6-1279P, SLC43A2,
KTN1, AL078612.1, CCDC120, LOC100422622, LOC124900376, AC027601.3, ENSG00000236307, AC099329.2, AC008164.1, ENSG00000269110, ENSG00000213108, ENSG00000231167, ENSG00000248794, ADGRG7, C11orf42, AC021483.1, ENSG00000224032, MIR6802, ENSG00000251184, ENSG00000215871, ELOA-AS1, OR1H1P, OCIAD1, AC012404.2, MIR378D2HG,
MIR633, AC020656.2, FUNDC2, PIK3R2, SCARB2, ENSG00000280302, PPP1R10P1, CHCHD4, AC231533.1, LOC124900291, ENSG00000259205, AKR1C8, AGGF1, DVL3, AC134043.2, EFNB3, PSMC1P11, DBH-AS1, ENSG00000215057, TAGLN, MIR3139, KIR3DX1, ENSG00000224372, IFNGR1, LMNA,
ENSG00000270753, RNU6-193P, ENSG00000279041, ENSG00000220666, ENSG00000247735, CCL28, RNA5SP505, CLK4, SNHG33, LOC101928008, LOC124900226, NUDT17, CLVS1, SDE2, RNU6-85P, LINC02135, AL354977.2, MYOZ1, FBP2, ENSG00000265415, RPS17P1, CLEC4G, CDC42EP5, RNU7-11P, RN7SL535P,
NTNG1, ENSG00000273904, ENSG00000221879, HK1, CTSG, ENSG00000271537, ESAM, LINC00904, AP000753.1, ENSG00000279528, ENSG00000224584, ENSG00000260223, SDAD1P3, PLCZ1, SH3PXD2B, CORIN-AS1, ENSG00000271943, AC093821.1, RAP1GAP2-AS1, CHCHD10, ENSG00000243831, ENSG00000232793, TMEM44, LOC105370921, ENSG00000255547,
ESPN, TMC8, AKIRIN1, OVOS2P, HSP90B2P, LOC124900324, RHOB, HAS2, PNMA2, TXNL1, GCNT1P3, LOC105375977, ARPC5L, RDM1P5, PDCD6IPP2, AC034229.1, ADRA2C, ERRFI1, TRGJ2, AL445685.1, ERBB3, ZNF700, PPM1M, AC140725.1, KC6,
ENSG00000231261, ENSG00000279976, LRWD1, ENSG00000231102, KDM6B, SUMF2, TBC1D1, MAP1B, ENSG00000231743, CDH24, ENSG00000219619, ZBTB45, KRTAP6-1, RPUSD3, HIKESHI, ENSG00000206144, AC005549.1, ENSG00000269721, AC093732.1, NUTF2P6, AP003419.3, AC004223.2, ENSG00000256004, PABIR1, ENSG00000255533,
ZNF207, RNY3P10, ECM1P1, AC093904.4, IL1R1-AS1, LOC105379342, RNU6-893P, ENSG00000235609, ENSG00000254063, RPRML, PRMT2IP, RN7SL306P, TMEM163, LOC100128052, MYOG, ENSG00000258064, RNU6-364P, ENSG00000228935, PDCD1LG2, ENSG00000224479, ENSG00000205412, LINC02764, LAMA5, RPL5P21, DRG2,
MIR4650-1, TCTN2, DSTNP3, LOC105372155, ENSG00000226766, EREG, AC011498.3, SNORD102, BNIP3P1, RNU4-20P, IGHV3-37, LOC105379109, ENSG00000238066, ENSG00000225205, RNU6-1190P, NAPRT, CDRT15P3, RNU7-200P, LMX1B, RNU6-392P, LRFN3, ENSG00000238061, LOC124900333, NDUFV2-AS1, SPINK13,
DAB2IP, OR7A19P, FLCN, ZNF622, LOC124903523, RNU6-859P, ZFAND3, CDC42EP2, LINC01549, CEACAMP7, SNRPG, RNU6-287P, RNU6ATAC22P, LOC124901020, ENSG00000275157, S100Z, LOC100288763, PDK3, TRBV11-2, RUNDC3B, DNASE2B, ENSG00000263934, ZZZ3, ENSG00000271330, BBS4
